# ventricular cardiac muscle cell differentiation

Organism: Homo sapiens
Source: miEAA, miRPathDB GO Biological process mature

microRNAs (4):
hsa-miR-205-5p, hsa-miR-4747-3p, hsa-miR-488-5p, hsa-miR-9-5p
